Transcription factor: POGZ (pogo transposable element derived with ZNF domain)
Species: Homo sapiens
Database: TransmiR v3, ChIP-seq

Level 1: binding at a predicted promoter (80):
hsa-mir-4797, hsa-mir-1302-10, hsa-mir-12136, hsa-mir-670, hsa-mir-5047, hsa-mir-632, hsa-mir-7-3, hsa-mir-7161, hsa-mir-1538, hsa-mir-4441, hsa-mir-107, hsa-mir-3145, hsa-mir-23b, hsa-mir-6755, hsa-mir-27b, hsa-mir-1233-2, hsa-mir-9986, hsa-mir-3184, hsa-mir-885, hsa-mir-26b, hsa-mir-4485, hsa-mir-4728, hsa-mir-106b, hsa-mir-5703, hsa-mir-4437,
hsa-mir-6505, hsa-mir-1183, hsa-mir-6796, hsa-mir-191, hsa-mir-4522, hsa-mir-3148, hsa-mir-5194, hsa-mir-4785, hsa-mir-626, hsa-mir-4468, hsa-mir-12122, hsa-mir-21, hsa-mir-4667, hsa-mir-4784, hsa-mir-3913-2, hsa-mir-129-2, hsa-mir-548f-3, hsa-mir-24-1, hsa-mir-3128, hsa-mir-25, hsa-mir-3155a, hsa-mir-8075, hsa-mir-1301, hsa-mir-4660, hsa-mir-5708,
hsa-mir-4757, hsa-mir-93, hsa-mir-3122, hsa-mir-6081, hsa-mir-1302-3, hsa-mir-564, hsa-mir-425, hsa-mir-1184-1, hsa-mir-335, hsa-mir-617, hsa-mir-4678, hsa-mir-3913-1, hsa-mir-2467, hsa-mir-3137, hsa-mir-3921, hsa-mir-6859-2, hsa-mir-4659b, hsa-mir-548aw, hsa-mir-4440, hsa-mir-3064, hsa-mir-5696, hsa-mir-5702, hsa-mir-5004, hsa-mir-12130, hsa-mir-4633,
hsa-mir-1234, hsa-mir-1284, hsa-mir-6077, hsa-mir-618, hsa-mir-1271

Level 2: binding at a promoter supported by high-throughput data (188):
hsa-let-7a-1, hsa-let-7d, hsa-let-7f-1, hsa-mir-103a-1, hsa-mir-1226, hsa-mir-1236, hsa-mir-1248, hsa-mir-1254-1, hsa-mir-1266, hsa-mir-1273c, hsa-mir-1273d, hsa-mir-1277, hsa-mir-1278, hsa-mir-1287, hsa-mir-1288, hsa-mir-1292, hsa-mir-1296, hsa-mir-1303, hsa-mir-1304, hsa-mir-1306, hsa-mir-1307, hsa-mir-1322, hsa-mir-1539, hsa-mir-15b, hsa-mir-16-2,
hsa-mir-186, hsa-mir-188, hsa-mir-2110, hsa-mir-2116, hsa-mir-2277, hsa-mir-2278, hsa-mir-2909, hsa-mir-301a, hsa-mir-30b, hsa-mir-30c-1, hsa-mir-30d, hsa-mir-30e, hsa-mir-3115, hsa-mir-3130-2, hsa-mir-3140, hsa-mir-3144, hsa-mir-3146, hsa-mir-3150a, hsa-mir-3153, hsa-mir-3157, hsa-mir-3163, hsa-mir-3179-1, hsa-mir-3179-4, hsa-mir-3181, hsa-mir-3192,
hsa-mir-320a, hsa-mir-3610, hsa-mir-3611, hsa-mir-3614, hsa-mir-3618, hsa-mir-362, hsa-mir-3651, hsa-mir-3652, hsa-mir-3654, hsa-mir-3655, hsa-mir-3662, hsa-mir-3680-1, hsa-mir-3684, hsa-mir-3912, hsa-mir-3916, hsa-mir-3939, hsa-mir-423, hsa-mir-4263, hsa-mir-4306, hsa-mir-4434, hsa-mir-4438, hsa-mir-4444-1, hsa-mir-4448, hsa-mir-4449, hsa-mir-4453,
hsa-mir-4459, hsa-mir-4470, hsa-mir-4503, hsa-mir-4504, hsa-mir-4506, hsa-mir-4511, hsa-mir-4512, hsa-mir-4515, hsa-mir-4523, hsa-mir-454, hsa-mir-4639, hsa-mir-4642, hsa-mir-4644, hsa-mir-4651, hsa-mir-4657, hsa-mir-4659a, hsa-mir-4663, hsa-mir-4706, hsa-mir-4720, hsa-mir-4721, hsa-mir-4727, hsa-mir-4744, hsa-mir-4745, hsa-mir-4765, hsa-mir-4774,
hsa-mir-4775, hsa-mir-4782, hsa-mir-4786, hsa-mir-4804, hsa-mir-499a, hsa-mir-5000, hsa-mir-5001, hsa-mir-5006, hsa-mir-5009, hsa-mir-500a, hsa-mir-500b, hsa-mir-501, hsa-mir-5010, hsa-mir-502, hsa-mir-5089, hsa-mir-5091, hsa-mir-5094, hsa-mir-532, hsa-mir-544b, hsa-mir-548ar, hsa-mir-548at, hsa-mir-548d-1, hsa-mir-548l, hsa-mir-548o-2, hsa-mir-550a-1,
hsa-mir-553, hsa-mir-554, hsa-mir-558, hsa-mir-5582, hsa-mir-562, hsa-mir-5697, hsa-mir-5706, hsa-mir-578, hsa-mir-580, hsa-mir-581, hsa-mir-583, hsa-mir-586, hsa-mir-588, hsa-mir-591, hsa-mir-593, hsa-mir-597, hsa-mir-600, hsa-mir-6084, hsa-mir-609, hsa-mir-6125, hsa-mir-624, hsa-mir-627, hsa-mir-628, hsa-mir-630, hsa-mir-635,
hsa-mir-636, hsa-mir-643, hsa-mir-648, hsa-mir-6512, hsa-mir-6514, hsa-mir-6516, hsa-mir-660, hsa-mir-664a, hsa-mir-6739, hsa-mir-6741, hsa-mir-6752, hsa-mir-6759, hsa-mir-6766, hsa-mir-6783, hsa-mir-6802, hsa-mir-6803, hsa-mir-6804, hsa-mir-6812, hsa-mir-6839, hsa-mir-6843, hsa-mir-6844, hsa-mir-6849, hsa-mir-6859-3, hsa-mir-6861, hsa-mir-6864,
hsa-mir-6865, hsa-mir-6866, hsa-mir-6874, hsa-mir-6878, hsa-mir-7109, hsa-mir-7111, hsa-mir-761, hsa-mir-762, hsa-mir-7851, hsa-mir-8055, hsa-mir-877, hsa-mir-933, hsa-mir-939
